Tissue expression cluster 20: Pituitary gland - Hormone signaling
Homo sapiens, Human Protein Atlas

Genes (48):
ARHGAP36, ARTN, AVPR1B, BAIAP3, BPIFB4, C17orf107, CDRT4, CGA, COG7, COL22A1, DGKK, ENSG00000267335, ENSG00000285947, FAM219B, FSHB, GAL, GH1, GHRHR, GHSR, GNRHR, GPR50, HHAT, IGSF1, IRS4, L3MBTL2,
LHB, LHX3, MAGEF1, MYO15A, NPIPA7, NPTX2, OTOS, PLD3, POFUT2, POMC, POU1F1, PRL, PROP1, SIX6, SYNE4, TBX19, TGFBR3L, TMEM61, TSHB, TUSC3, VWA7, ZBTB9, ZFYVE27
